Organism: Homo sapiens
Source: Harmonizome dataset ENCODE Transcription Factor Binding Site Profiles (part 2 of 2)
Set type: transcription factor binding site profile
Association: gene-transcription factor binding site profile associations by binding of transcription factor near transcription start site of gene in cell line
Measurement: transcription factor DNA-binding by ChIP-seq

Genes, continued:
MIS18BP1, MITD1, MIX23, MKKS, MKNK2, MKRN1, MKRN2, MLEC, MLF2, MLH1, MLLT10, MLLT11, MLST8, MLXIPL, MMAB, MMADHC, MMGT1, MMP10, MMP15, MMP16, MMP19, MMP25, MMS22L, MMUT, MND1,
MNMIP1, MNT, MOAP1, MOB4, MOCS3, MON1A, MON1B, MORC2, MORF4L1, MORF4L2, MOV10, MPC2, MPDU1, MPHOSPH10, MPLKIP, MPND, MPP2, MPRIP, MPV17, MPZL3, MRE11, MRFAP1, MRFAP1L1, MRGPRF, MRM1,
MRM3, MRNIP, MRPL1, MRPL10, MRPL11, MRPL12, MRPL13, MRPL16, MRPL17, MRPL19, MRPL2, MRPL20, MRPL21, MRPL24, MRPL27, MRPL3, MRPL30, MRPL33, MRPL34, MRPL35, MRPL4, MRPL40, MRPL44, MRPL46, MRPL47,
MRPL48, MRPL50, MRPL51, MRPL53, MRPL54, MRPL55, MRPL57, MRPL58, MRPS11, MRPS12, MRPS14, MRPS15, MRPS17, MRPS18C, MRPS2, MRPS21, MRPS22, MRPS23, MRPS24, MRPS26, MRPS27, MRPS28, MRPS31, MRPS33, MRPS34,
MRPS35, MRPS7, MRRF, MRTFA, MRTO4, MSH2, MSH4, MSL2, MSMO1, MSRA, MST1P2, MSTO1, MTA3, MTAP, MTARC2, MTBP, MTCH1, MTCL1, MTCL3, MTERF1, MTERF4, MTF1, MTF2, MTFP1, MTFR2,
MTG2, MTHFD1, MTHFD2, MTHFD2L, MTHFR, MTIF2, MTIF3, MTM1, MTMR4, MTMR9, MTMR9LP, MTNAP1, MTOR, MTR, MTRES1, MTREX, MTRF1L, MTRFR, MTTP, MTURN, MTX1, MUC1, MUS81, MUTYH, MVB12A,
MVD, MVK, MXD1, MXD3, MXI1, MYADM, MYBL2, MYC, MYCBP2, MYCL, MYCNOS, MYEF2, MYG1, MYH10, MYH7B, MYL12A, MYL12B, MYL6, MYLK-AS1, MYNN, MYO18A, MYO19, MYO1B, MYO1D, MYO1E,
MYO7A, MYO9B, MYSM1, MZF1, MZT2A, N4BP1, N4BP2, NAA20, NAA25, NAA35, NAA38, NAA50, NAA80, NAB2, NABP2, NACA, NACC1, NADK, NADK2, NAE1, NAF1, NAGA, NAGK, NAP1L1, NARS1,
NARS2, NASP, NAT10, NAT16, NAV1, NAXE, NBAS, NBEAL1, NBN, NBPF1, NBR1, NBR2, NCAM1, NCAPD2, NCAPG, NCAPH2, NCBP1, NCBP2, NCBP3, NCDN, NCKIPSD, NCOA2, NCOA3, NCOA7, NCOR1,
NCSTN, NDC80, NDEL1, NDRG3, NDST2, NDUFA11, NDUFA13, NDUFA5, NDUFA6, NDUFA7, NDUFAF1, NDUFAF3, NDUFAF4, NDUFAF5, NDUFAF7, NDUFB1, NDUFB10, NDUFB2, NDUFB4, NDUFB5, NDUFB7, NDUFB9, NDUFC2, NDUFC2-KCTD14, NDUFS1,
NDUFS3, NDUFS5, NDUFS7, NDUFV3, NEAT1, NECAB3, NECAP1, NECAP2, NECTIN1, NECTIN2, NEDD1, NEFH, NEFM, NEK10, NEK2, NEK8, NEK9, NELFA, NELFB, NEMF, NES, NEU1, NEURL2, NEURL4, NEUROD4,
NF1, NFAT5, NFATC2, NFATC3, NFE2L1, NFE2L2, NFE2L3, NFIA, NFIB, NFKB2, NFKBIB, NFKBIL1, NFU1, NFX1, NFYB, NFYC, NGRN, NHLRC1, NHLRC2, NHLRC3, NHSL3, NICN1, NIF3L1, NIP7, NIPSNAP1,
NIT1, NKAP, NKAPD1, NKIRAS1, NKIRAS2, NKTR, NKX6-1, NLRX1, NMB, NME1, NME1-NME2, NME3, NMNAT1, NMNAT2, NMRAL1, NMRK2, NOA1, NOAZFP, NOB1, NOC4L, NOCT, NODAL, NOL11, NOL12, NOL4,
NOL7, NOL8, NOL9, NOLC1, NOP10, NOP14, NOP16, NOP2, NOP53, NOP56, NOP58, NOP9, NOSIP, NOXO1, NPAS4, NPHS1, NPM1, NPPC, NPR1, NPRL2, NPTN, NQO1, NR1D2, NR1H2, NR1H3,
NR2C2, NR2C2AP, NR2F1, NR4A1, NR4A2, NR4A3, NR6A1, NRARP, NRAS, NRBF2, NRDC, NRN1, NRN1L, NRXN1, NRXN2, NSA2, NSD1, NSD3, NSL1, NSMCE2, NSRP1, NSUN3, NSUN4, NSUN5, NSUN6,
NSUN7, NT5C, NT5DC2, NT5M, NTMT2, NTSR2, NUBP2, NUCKS1, NUCLEOLIN, NUDCD2, NUDT15, NUDT16L1, NUDT18, NUDT22, NUDT3, NUDT5, NUDT6, NUDT7, NUDT8, NUDT9, NUF2, NUFIP1, NUFIP2, NUP107, NUP133,
NUP153, NUP155, NUP160, NUP205, NUP214, NUP35, NUP37, NUP42, NUP43, NUP54, NUP62, NUP85, NUP98, NUS1, NUSAP1, NUTF2, NVL, NXF1, OAZ1, OAZ2, OBI1, OCIAD1, OCIAD2, ODAD3, ODAD4,
ODC1, ODR4, OGA, OGDH, OGFOD2, OGT, OIP5, OLA1, OLFML3, OLIG3, OLMALINC, OPA1, OPA3, OPTN, ORAI1, ORAI3, ORC1, ORC2, ORC4, ORMDL1, ORMDL2, ORMDL3, OSBP, OSBP2, OSBPL11,
OSBPL1A, OSBPL7, OSER1, OSGEP, OSGEPL1, OSGIN2, OTUB1, OTUD3, OTX2, OVCA2, OXCT1, OXNAD1, OXSR1, OXTR, P2RY11, P3H3, P3H4, P4HA1, P4HB, P4HTM, PA2G4, PAAF1, PABIR3, PABPC1, PABPN1,
PACRG, PACRGL, PACSIN3, PADI6, PAF1, PAFAH1B2, PAFAH2, PAGR1, PAIP2, PAK1, PAK1IP1, PAK2, PALB2, PALM2AKAP2, PALS1, PAM, PAM16, PAMR1, PAN2, PANK1, PANK2, PANX1, PAPSS2, PAQR4, PARD6A,
PARK7, PARL, PARN, PARP2, PARPBP, PATZ1, PAX9, PAXBP1, PBK, PBLD, PBRM1, PBX1, PBX2, PCBD2, PCBP1, PCBP1-AS1, PCBP2, PCCA, PCCB, PCDH1, PCDH12, PCDH17, PCDH8, PCDH9, PCDHAC1,
PCDHB2, PCDHGA10, PCDHGB7, PCGF1, PCID2, PCIF1, PCNA-AS1, PCNP, PCNX3, PCOLCE, PCOLCE2, PCSK2, PCSK5, PCYOX1, PCYT1A, PDAP1, PDCD10, PDCD6, PDCD6IP, PDCL, PDCL3, PDE12, PDE3A, PDE4A, PDE4DIP,
PDE6D, PDE7A, PDE8A, PDF, PDHB, PDLIM3, PDLIM7, PDP1, PDP2, PDRG1, PDSS2, PDZD8, PEAK1, PEF1, PELI3, PELP1, PEMT, PER1, PERP, PEX13, PEX16, PEX3, PEX39, PEX5L, PEX6,
PFAS, PFDN2, PFKFB4, PFN1, PFN2, PFN3, PGAM1, PGAM2, PGAM5, PGAP2, PGAP3, PGBD2, PGBD4, PGD, PGLS, PGM2, PGPEP1, PGRMC2, PGS1, PHACTR4, PHAX, PHB2, PHC1, PHC3, PHF1,
PHF12, PHF14, PHF20, PHF21B, PHF5A, PHF8, PHGDH, PHIP, PHLDA1, PHLDA2, PHLDB1, PHLPP1, PHOSPHO2, PHOSPHO2-KLHL23, PHPT1, PHRF1, PHTF2, PHYH, PHYHIPL, PI4K2A, PIAS2, PIAS4, PICALM, PIERCE1, PIGB,
PIGC, PIGG, PIGL, PIGM, PIGO, PIGV, PIGW, PIH1D1, PIH1D2, PIK3IP1, PIK3R3, PIM1, PINK1, PIP4K2B, PIP5KL1, PIPOX, PJA2, PJVK, PKDCC, PKIA, PKM, PKN2, PKN3, PKNOX2, PKP4,
PLA2G12A, PLAA, PLAU, PLCB4, PLCD3, PLEKHA1, PLEKHA5, PLEKHA8, PLEKHA8P1, PLEKHB2, PLEKHG2, PLEKHH1, PLEKHH3, PLEKHJ1, PLK1, PLK3, PLK4, PLOD1, PLOD3, PLPP1, PLPP2, PLPP3, PLPP5, PLPP6, PLS1,
PLTP, PLXDC1, PLXDC2, PLXNB1, PMAIP1, PMEPA1, PMF1, PMF1-BGLAP, PMPCB, PMS1, PMS2P4, PMVK, PNISR, PNKD, PNKP, PNMA2, PNN, PNO1, PNPLA4, PNPLA5, PNPLA6, PNPLA8, PNPT1, PNRC1, POC1A,
POC1B, POC1B-GALNT4, POFUT3, POFUT4, POGLUT3, POGZ, POLB, POLD1, POLD2, POLDIP3, POLE2, POLE3, POLG, POLG2, POLI, POLR1A, POLR1B, POLR1C, POLR1D, POLR1E, POLR1G, POLR1H, POLR2A, POLR2B, POLR2C,
POLR2H, POLR2J4, POLR2L, POLR2M, POLR3A, POLR3B, POLR3D, POLR3E, POLR3F, POLR3G, POLR3H, POLR3K, POLRMT, POM121C, POMT1, POP4, POP7, POR, POT1, POU2F1, POU2F3, POU3F3, POU4F2, PPA2, PPCDC,
PPCS, PPFIA3, PPFIBP1, PPHLN1, PPIA, PPIB, PPID, PPIG, PPIH, PPIL2, PPIL3, PPIL4, PPIL6, PPM1B, PPM1D, PPM1G, PPM1H, PPM1K, PPM1N, PPOX, PPP1CC, PPP1R12A, PPP1R12B, PPP1R13L, PPP1R14B,
PPP1R15A, PPP1R15B, PPP1R2, PPP1R21, PPP1R35, PPP1R37, PPP1R3B, PPP1R3E, PPP1R8, PPP1R9B, PPP2CA, PPP2CB, PPP2R1B, PPP2R2A, PPP2R3B, PPP2R3C, PPP2R5B, PPP3R1, PPP4C, PPP4R3A, PPP4R3B, PPP5C, PPP6C, PPP6R1, PPP6R2,
PPP6R3, PPWD1, PRADC1, PRC1, PRCP, PRDM10, PRDM10-DT, PRDM14, PRDM5, PRDX1, PRDX2, PRDX5, PRELID3A, PREPL, PRICKLE4, PRIM1, PRKAB2, PRKAG1, PRKAR1A, PRKCE, PRKCSH, PRKCZ, PRKDC, PRKN, PRKRA,
PRKRIP1, PRLHR, PRMT1, PRMT2IP, PRMT3, PRMT5, PRMT7, PRMT9, PROCA1, PROM1, PRORP, PRORSD1P, PROSER1, PROX1, PRP4K, PRPF18, PRPF31, PRPF38A, PRPF38B, PRPF40A, PRPSAP1, PRR11, PRR12, PRR14, PRR7,
PRRC2C, PRRG2, PRRT2, PRSS27, PRSS30P, PRSS48, PRSS50, PRTFDC1, PRUNE2, PSD, PSD3, PSEN1, PSENEN, PSIP1, PSMA3, PSMA3-AS1, PSMA4, PSMA5, PSMA6, PSMA7, PSMB1, PSMB10, PSMB2, PSMB3, PSMB4,
PSMB8, PSMC1, PSMC3IP, PSMC5, PSMD1, PSMD11, PSMD14, PSMD3, PSMD5, PSMD6, PSMD8, PSMD9, PSME3, PSME4, PSMG1, PSORS1C2, PSPH, PSTK, PTAR1, PTCD2, PTCD3, PTDSS2, PTEN, PTGES3, PTGR2,
PTK7, PTMA, PTMS, PTOV1, PTP4A1, PTPA, PTPN1, PTPN11, PTPN12, PTPN14, PTPN23, PTPN4, PTPN6, PTPRF, PTPRG, PTPRK, PTPRU, PTRH1, PTRH2, PTRHD1, PTX3, PUF60, PUM1, PUM3, PURB,
PUS10, PUS7, PUSL1, PVT1, PWP1, PWP2, PXDN, PYCR2, PYGM, PYGO2, PYM1, PYROXD1, QPCTL, QPRT, QRICH1, QSER1, QTRT2, R3HDM1, RAB10, RAB11A, RAB11B, RAB11FIP1, RAB14, RAB1A, RAB1B,
RAB21, RAB25, RAB27A, RAB30, RAB32, RAB33B, RAB34, RAB37, RAB39A, RAB3GAP1, RAB40C, RAB4B, RAB4B-EGLN2, RAB5A, RAB5B, RAB5IF, RAB6A, RAB7A, RABGEF1, RABGGTB, RABIF, RACGAP1, RACK1, RAD1, RAD17,
RAD23A, RAD23B, RAD50, RAD51, RAD51B, RAD52, RAD54B, RAD54L, RAD9B, RAF1, RALA, RALGAPA1, RALGDS, RALGPS2, RAMP1, RAN, RANBP1, RANBP2, RANBP6, RANBP9, RANGRF, RAP2A, RAPGEF6, RARA, RARB,
RARS1, RASAL2, RASEF, RASSF7, RAVER1, RBBP4, RBBP5, RBBP6, RBBP8, RBCK1, RBKS, RBL1, RBM12, RBM14, RBM14-RBM4, RBM15, RBM15B, RBM17, RBM18, RBM22, RBM23, RBM25, RBM26, RBM26-AS1, RBM27,
RBM28, RBM3, RBM34, RBM39, RBM4, RBM42, RBM45, RBM47, RBM4B, RBMS2, RBMX, RBMXL1, RBP5, RBPJ, RBPMS, RBSN, RC3H2, RCC2, RCCD1, RCE1, RCOR2, RCOR3, RDH10, RDH11, RECQL5,
RELA, RELL2, REPIN1, REPS1, RETSAT, REV3L, REX1BD, REXO1, REXO2, REXO4, RFC1, RFC2, RFC3, RFC4, RFC5, RFT1, RFWD3, RFX1, RFX4, RFX5, RFXANK, RGL2, RGMB, RGS16, RGS2,
RGS5, RGS9, RHBDD1, RHBDD3, RHBDF1, RHCG, RHEBL1, RHNO1, RHOB, RHOF, RHOQ, RHOT2, RIBC2, RIC3, RIC8B, RIF1, RIGI, RILP, RIMOC1, RIMS2, RIN1, RINT1, RIOK2, RIPK1, RIPK2,
RIPOR3, RITA1, RLF, RMDN3, RMI1, RMND1, RMND5B, RMRP, RMST, RNASE4, RNASEH1, RNASEH2A, RNASEH2C, RND1, RND2, RND3, RNF121, RNF126, RNF138P1, RNF139, RNF150, RNF166, RNF167, RNF169, RNF175,
RNF185, RNF187, RNF213, RNF216, RNF216P1, RNF34, RNF38, RNF43, RNF44, RNF5P1, RNF7, RNPS1, RNU11, RNU12, RNU4ATAC, RNU6ATAC, RO60, ROR1, RP9, RPA2, RPE, RPF1, RPF2, RPL10, RPL10A,
RPL11, RPL12, RPL13, RPL13A, RPL13AP5, RPL14, RPL15, RPL17, RPL17-C18orf32, RPL18, RPL18A, RPL19, RPL21, RPL21P28, RPL22, RPL22L1, RPL23, RPL23A, RPL24, RPL26, RPL26L1, RPL27, RPL27A, RPL29, RPL3,
RPL30, RPL31, RPL32, RPL34, RPL35, RPL35A, RPL36, RPL36A, RPL36A-HNRNPH2, RPL37, RPL37A, RPL38, RPL39, RPL39L, RPL4, RPL41, RPL5, RPL6, RPL7, RPL7A, RPL7L1, RPL8, RPL9, RPLP0, RPLP1,
RPLP2, RPP14, RPP30, RPPH1, RPRD1B, RPS10, RPS10-NUDT3, RPS11, RPS12, RPS13, RPS14, RPS15, RPS15A, RPS16, RPS19, RPS19BP1, RPS2, RPS20, RPS21, RPS23, RPS25, RPS26, RPS27, RPS27A, RPS27L,
RPS28, RPS29, RPS3, RPS3A, RPS4X, RPS5, RPS6, RPS6KA1, RPS6KA5, RPS6KL1, RPS7, RPS8, RPS9, RPSA, RPUSD1, RPUSD2, RPUSD4, RRAGA, RRAS, RRBP1, RRM1, RRM2, RRM2B, RRP1, RRP12,
RRP15, RRP8, RRS1, RSAD1, RSF1, RSL24D1, RSPH1, RSPH3, RSPH6A, RSPO2, RSRC1, RSRC2, RSRP1, RTBDN, RTEL1, RTEL1-TNFRSF6B, RTKN, RTL10, RTN2, RTN3, RTN4, RTN4RL2, RTTN, RUBCN, RUFY2,
RUNDC3A, RUVBL1, RUVBL2, RWDD1, RXFP3, RYR1, S100A1, S100A13, S100PBP, SACK1D, SACK1E, SACM1L, SALL2, SALL4, SAMD14, SAMD4A, SAMD8, SAP18, SAP30BP, SAR1A, SAR1B, SARAF, SARNP, SARS2, SART1,
SART3, SASH1, SASS6, SCAF1, SCAF11, SCAF4, SCAF8, SCAI, SCAMP1, SCAMP2, SCAMP3, SCAMP4, SCAND1, SCARNA13, SCARNA16, SCARNA2, SCFD1, SCG2, SCG5, SCLT1, SCN3A, SCN3B, SCN5A, SCNM1, SCNN1A,
SCNN1G, SCRIB, SCRT1, SCYL1, SCYL3, SDAD1, SDE2, SDF2, SDHAF3, SDHC, SDHD, SEC13, SEC14L1, SEC22B, SEC22C, SEC23B, SEC23IP, SEC24A, SEC24C, SEC24D, SEC31A, SEC61A1, SEC61B, SEC62, SECISBP2,
SECISBP2L, SELENOF, SELENOH, SELENOI, SELENOK, SELENOM, SELENOP, SELENOT, SELENOV, SELENOW, SEM1, SEMA6A, SENP2, SENP3, SENP3-EIF4A1, SENP7, SEPHS1, SEPTIN2, SEPTIN7, SEPTIN7P2, SERAC1, SERBP1, SERF2-C15ORF63, SERINC4, SERINC5,
SERP1, SERPINB8, SERPING1, SERPINH1, SERPINI1, SERTAD1, SERTAD3, SESN1, SESN2, SET, SETD1A, SETD3, SETD5, SETD6, SETD7, SETD9, SETDB1, SETDB2, SEZ6L2, SF1, SF3A1, SF3A2, SF3A3, SF3B1, SF3B3,
SF3B4, SF3B5, SF3B6, SFMBT1, SFPQ, SFR1, SFRP2, SFRP4, SFT2D3, SFXN2, SGF29, SGMS1, SGSM3, SH2B1, SH2B3, SH2D3A, SH3BGR, SH3BGRL3, SH3BP5L, SH3GL1, SH3GL2, SH3GL3, SH3GLB1, SH3KBP1, SH3RF2,
SHARPIN, SHB, SHC1, SHC3, SHF, SHISAL2A, SHLD2, SHMT2, SHOC2, SHPRH, SIDT2, SIK1, SIK3, SIKE1, SIN3A, SINHCAF, SIRAL1, SIRT1, SIRT2, SIRT5, SIVA1, SIX2, SIX4, SIX5, SKA2,
SKA3, SKAP2, SKIDA1, SKIL, SKP1, SLBP, SLC10A7, SLC12A9, SLC13A3, SLC15A4, SLC16A1, SLC16A5, SLC1A1, SLC1A2, SLC1A5, SLC22A20P, SLC22A4, SLC25A10, SLC25A11, SLC25A12, SLC25A16, SLC25A18, SLC25A20, SLC25A21, SLC25A3,
SLC25A32, SLC25A36, SLC25A42, SLC25A44, SLC25A48, SLC25A51, SLC25A6, SLC26A2, SLC26A6, SLC27A3, SLC27A4, SLC27A5, SLC29A1, SLC2A1, SLC2A10, SLC2A3, SLC2A4, SLC30A5, SLC30A6, SLC30A7, SLC30A9, SLC31A1, SLC32A1, SLC33A1, SLC33A2,
SLC35A2, SLC35A3, SLC35A4, SLC35B1, SLC35B2, SLC35E1, SLC35E3, SLC35E4, SLC35F1, SLC35F5, SLC36A1, SLC37A2, SLC38A1, SLC38A2, SLC38A6, SLC38A9, SLC39A1, SLC39A10, SLC39A13, SLC39A3, SLC39A6, SLC39A8, SLC39A9, SLC44A1, SLC49A4,
SLC4A1AP, SLC5A6, SLC60A2, SLC61A1, SLC6A15, SLC6A20, SLC6A6, SLC71A1, SLC7A11, SLC7A14, SLC7A5, SLC7A5P2, SLC7A6OS, SLC9A1, SLC9B1, SLF1, SLFN12, SLIRP-OT1, SLITRK1, SLMAP, SLTM, SLX4IP, SMAD1, SMAD2, SMAD3,
SMAGP, SMARCA5, SMARCAD1, SMARCAL1, SMARCC2, SMARCD1, SMARCD2, SMC1B, SMC2, SMC3, SMC4, SMC6, SMDT1, SMG5, SMG7, SMG7-AS1, SMG8, SMG9, SMIM13, SMIM14, SMIM20, SMIM29, SMIM7, SMNDC1, SMO,
SMPD2, SMU1, SNAI1, SNAP25, SNAP47, SNAPC3, SNAPC5, SNAR-G1, SNAR-G2, SNCB, SND1, SNF8, SNHG10, SNHG11, SNHG12, SNHG15, SNHG20, SNHG29, SNHG32, SNHG4, SNHG5, SNHG6, SNHG7, SNHG8, SNHG9,
SNIP1, SNORA10, SNORA13, SNORA14B, SNORA16A, SNORA17A, SNORA17B, SNORA18, SNORA21, SNORA24, SNORA25, SNORA26, SNORA31, SNORA32, SNORA33, SNORA3A, SNORA3B, SNORA4, SNORA40, SNORA41, SNORA44, SNORA48, SNORA50C, SNORA52, SNORA57,
SNORA6, SNORA61, SNORA62, SNORA63, SNORA64, SNORA65, SNORA67, SNORA68, SNORA70, SNORA71D, SNORA71E, SNORA74A, SNORA75, SNORA78, SNORA7A, SNORA80B, SNORA81, SNORA84, SNORA9, SNORD10, SNORD100, SNORD101, SNORD104, SNORD110, SNORD12,
SNORD124, SNORD12B, SNORD139, SNORD15A, SNORD16, SNORD17, SNORD18A, SNORD1C, SNORD2, SNORD20, SNORD22, SNORD24, SNORD25, SNORD26, SNORD27, SNORD28, SNORD29, SNORD30, SNORD31, SNORD32A, SNORD33, SNORD34, SNORD35A, SNORD35B, SNORD36A,
SNORD36B, SNORD36C, SNORD37, SNORD38A, SNORD38B, SNORD42A, SNORD42B, SNORD43, SNORD44, SNORD45A, SNORD45C, SNORD46, SNORD47, SNORD48, SNORD49A, SNORD49B, SNORD4B, SNORD5, SNORD50A, SNORD50B, SNORD51, SNORD54, SNORD55, SNORD56, SNORD57,
SNORD58A, SNORD58B, SNORD58C, SNORD59A, SNORD6, SNORD60, SNORD61, SNORD65, SNORD68, SNORD73A, SNORD74, SNORD75, SNORD76, SNORD77, SNORD78, SNORD79, SNORD80, SNORD81, SNORD83A, SNORD83B, SNORD86, SNORD87, SNORD88A, SNORD88B, SNORD88C,
SNORD93, SNORD95, SNORD96A, SNORD99, SNPH, SNRNP25, SNRNP27, SNRPA, SNRPB, SNRPB2, SNRPC, SNRPD2, SNRPD3, SNRPE, SNRPF, SNRPG, SNU13, SNUPN, SNURF, SNW1, SNX1, SNX17, SNX18, SNX19, SNX21,
SNX22, SNX29, SNX33, SNX5, SOCS2, SOCS3, SOCS4, SON, SORCS1, SOS1, SOX11, SOX13, SOX15, SOX2, SOX4, SP2, SP4, SPACA5, SPACDR, SPAG4, SPAG7, SPAG8, SPART-AS1, SPAST, SPATA12,
SPATA24, SPATA2L, SPC24, SPDL1, SPEF2, SPEG, SPEN, SPEN-AS1, SPG11, SPG7, SPHK1, SPHK2, SPIN1, SPINT2, SPNS1, SPOUT1, SPR, SPRED1, SPRED2, SPRTN, SPRY1, SPRY2, SPRY4, SPRYD4, SPSB2,
SPSB3, SPSB4, SPTAN1, SPTB, SPTLC1, SPTSSB, SPTY2D1, SRA1, SRCAP, SREBF1, SREBF2, SREK1, SREK1IP1, SRF, SRM, SRP14, SRP19, SRP54, SRP9, SRPRA, SRRD, SRRM1, SRRM2, SRRT, SRSF1,
SRSF10, SRSF11, SRSF2, SRSF3, SRSF4, SRSF5, SRSF6, SRSF7, SRSF9, SS18L1, SS18L2, SSBP1, SSBP2, SSBP3, SSNA1, SSR1, SSR3, SST, SSTR1, SSU72, ST13, ST20, ST20-AS1, ST20-MTHFS, ST3GAL3,
ST6GAL1, ST7, ST7-AS1, ST7-OT4, ST7L, STAG1, STAG3L4, STAM2, STAMBP, STARD3NL, STAT1, STAT3, STAT6, STC2, STEAP2, STEEP1, STIL, STIM2, STK11, STK11IP, STK38L, STK40, STMN4, STMP1, STN1,
STOML2, STPG1, STRADB, STRAP, STRIP1, STRN3, STT3A, STT3B, STUM, STX10, STX12, STX16, STX16-NPEPL1, STX18, STX3, STX4, STX5, STXBP3, STXBP4, STYK1, STYXL1, SUCLG1, SUCO, SUDS3, SUGCT,
SUGP1, SUGT1, SULF1, SULF2, SULT4A1, SUMF2, SUMO1, SUN1, SUPT16H, SUPT5H, SUPT6H, SUPT7L, SUPV3L1, SURF6, SUZ12P1, SVOP, SYAP1, SYCE2, SYCP2L, SYDE2, SYF2, SYMPK, SYN1, SYNCRIP, SYNGAP1,
SYNGR1, SYNGR3, SYNGR4, SYNJ2, SYNPO2, SYNRG, SYT11, SYT15, SYT5, SYT7, SYTL1, SYVN1, TAB1, TAB3, TACO1, TADA3, TAF10, TAF11, TAF12, TAF13, TAF15, TAF1C, TAF1D, TAF3, TAF5,
TAF6, TAF7, TAF8, TAF9, TAFA4, TAGLN, TAGLN2, TAOK1, TARBP2, TARDBP, TARS1, TARS2, TAS1R1, TASOR, TATDN1, TATDN3, TAX1BP1, TBC1D12, TBC1D14, TBC1D15, TBC1D17, TBC1D19, TBC1D2, TBC1D22A, TBC1D22B,
TBC1D25, TBC1D30, TBC1D32, TBC1D9, TBCC, TBCCD1, TBCE, TBCK, TBK1, TBL1X, TBL3, TBP, TBPL1, TBX18, TBX3, TBX6, TCAIM, TCEA1, TCEAL7, TCF12, TCF3, TCF7L1, TCF7L2, TCTN3, TDG,
TDRD3, TDRP, TEAD1, TEAD2, TEAD3, TEC, TEFM, TEN1, TEN1-CDK3, TENT5B, TERC, TERF1, TERF2, TESK1, TESMIN, TET1, TEX10, TEX2, TEX261, TEX264, TFAP2C, TFAP4, TFB2M, TFCP2, TFE3,
TFEB, TFPT, TFRC, TGFB2, TGIF2, TGIF2-RAB5IF, TGOLN2, THADA, THAP1, THAP11, THAP12, THAP2, THAP3, THAP5, THAP7, THAP7-AS1, THAP8, THAP9, THBS1, THBS3, THEM4, THG1L, THOC1, THOC5, THOC6,
THRAP3, THSD1P1, THUMPD3, THYN1, TIA1, TIAL1, TIAM1, TIGD1, TIGD2, TIGD5, TIGD6, TIGD7, TIMCC, TIMELESS, TIMM10B, TIMM13, TIMM17A, TIMM22, TIMM29, TIMM44, TIMM8B, TIMM9, TIMMDC1, TIMP3, TINF2,
TIPARP, TIPARP-AS1, TIPIN, TIPRL, TJP1, TJP2, TK1, TKFC, TKT, TLCD1, TLCD4-RWDD3, TLE1, TLE3, TLE4, TLN1, TLNRD1, TLX3, TM2D1, TM2D2, TM2D3, TM7SF2, TM7SF3, TM9SF1, TM9SF4, TMA16,
TMBIM6, TMC4, TMC7, TMED1, TMED2, TMED7, TMED7-TICAM2, TMEFF1, TMEM101, TMEM102, TMEM106A, TMEM106B, TMEM109, TMEM114, TMEM116, TMEM121B, TMEM125, TMEM126A, TMEM128, TMEM138, TMEM141, TMEM143, TMEM145, TMEM14B, TMEM151A,
TMEM161A, TMEM167A, TMEM167B, TMEM168, TMEM17, TMEM170A, TMEM179B, TMEM18, TMEM181, TMEM183A, TMEM183BP, TMEM187, TMEM198, TMEM198B, TMEM200B, TMEM205, TMEM208, TMEM209, TMEM213, TMEM214, TMEM217, TMEM222, TMEM223, TMEM230, TMEM242,
TMEM25, TMEM256, TMEM256-PLSCR3, TMEM258, TMEM259, TMEM26, TMEM267, TMEM31, TMEM38A, TMEM39A, TMEM39B, TMEM41A, TMEM41B, TMEM42, TMEM44, TMEM60, TMEM63C, TMEM64, TMEM69, TMEM79, TMEM87A, TMEM91, TMEM95, TMF1, TMPO,
TMPRSS13, TMSB4X, TMTC3, TMTC4, TMUB2, TNC, TNFAIP1, TNFRSF10B, TNFRSF10D, TNFRSF11A, TNFRSF13C, TNFRSF21, TNFRSF6B, TNIK, TNKS2, TNNI3, TNNT2, TNPO2, TNPO3, TNRC18, TNRC6B, TOB1, TOB2, TOE1, TOM1,
TOMM20, TOMM22, TOMM40, TOMM5, TOMM6, TOMM7, TOMM70, TOPBP1, TOPORS, TOR1AIP1, TOR1AIP2, TP53, TP53I3, TP53INP2, TPD52L2, TPGS1, TPGS2, TPH2, TPI1P2, TPMT, TPR, TPRA1, TPRKB, TPST1, TPT1,
TRA2A, TRA2B, TRAF3IP2-AS1, TRAF4, TRAF7, TRAIP, TRAK2, TRAM1, TRAPPC1, TRAPPC12, TRAPPC14, TRAPPC2B, TRAPPC3, TRAPPC4, TRAPPC5, TRAPPC6B, TRAPPC8, TRAPPC9, TRDMT1, TREX1, TRIAP1, TRIB1, TRIL, TRIM11, TRIM13,
TRIM24, TRIM28, TRIM32, TRIM37, TRIM38, TRIM41, TRIM45, TRIM47, TRIM52, TRIM59, TRIM7, TRIM71, TRIOBP, TRIP11, TRIP12, TRIP4, TRIP6, TRMO, TRMT1, TRMT10A, TRMT10C, TRMT11, TRMT112, TRMT13, TRMT2A,
TRMT44, TRMT5, TRMT6, TRMT61B, TRMU, TRNAU1AP, TRNP1, TRNT1, TRPC1, TRPC4AP, TRPM3, TRPS1, TRPT1, TRPV4, TRRAP, TRUB1, TRUB2, TSACC, TSC1, TSC22D1, TSEN15, TSEN54, TSFM, TSG101, TSGA10,
TSLIG1, TSLIG2, TSLIG3B, TSNAX, TSNAX-DISC1, TSPAN1, TSPAN2, TSPAN31, TSPAN4, TSPYL1, TSPYL4, TSSC4, TSSK3, TSSK6, TSTD2, TTC1, TTC12, TTC14, TTC16, TTC19, TTC21A, TTC21B, TTC23, TTC23L, TTC27,
TTC31, TTC32, TTC33, TTC4, TTC41P, TTC8, TTC9C, TTF1, TTI1, TTI2, TTK, TTLL12, TTLL3, TTLL5, TTYH3, TUBA1A, TUBA1B, TUBA1C, TUBB2A, TUBB2B, TUBGCP6, TUFM, TUFT1, TUG1, TUSC2,
TUSC3, TUT1, TUT7, TXLNA, TXN2, TXNDC12, TXNDC17, TXNIP, TYMS, TYMSOS, TYSND1, TYW2, U2AF1, U2AF1L4, U2AF2, U2SURP, UBAC2, UBAC2-AS1, UBALD1, UBAP1, UBAP2, UBAP2L, UBB, UBC, UBE2A,
UBE2B, UBE2D2, UBE2D3, UBE2G1, UBE2G2, UBE2H, UBE2K, UBE2L6, UBE2M, UBE2N, UBE2Q1, UBE2R2, UBE2S, UBE2T, UBE2W, UBE3B, UBE4A, UBFD1, UBLCP1, UBN2, UBOX5, UBP1, UBQLN1, UBQLN4, UBR1,
UBR4, UBR5, UBR7, UBTD2, UBXN2A, UBXN4, UCHL1, UCHL5, UFC1, UFD1, UFL1, UFSP1, UFSP2, UGDH, UGGT1, UGGT2, UGP2, UGT2A3, UHRF2, UIMC1, ULBP1, UMPS, UNC45A, UNC50, UNK,
UNKL, UPF2, UPP1, UQCC1, UQCC2, UQCC3, UQCC5, UQCC6, UQCRB, UQCRC1, UQCRQ, UROD, USB1, USE1, USO1, USP1, USP11, USP13, USP15, USP2, USP21, USP22, USP3, USP30, USP34,
USP35, USP36, USP37, USP39, USP42, USP44, USP45, USP48, USP49, USP5, USP53, USP9X, USPL1, UTP11, UTP14A, UTP15, UTP18, UTP23, UTP25, UTP3, UTY, UVRAG, UVSSA, UXT, VAMP2,
VAMP4, VASP, VAT1, VCAN, VCF1, VCL, VCP, VCPKMT, VDAC2, VDAC3, VDR, VENTX, VEZF1, VEZT, VGF, VIPAS39, VIRMA, VMAC, VMP1, VPS13C, VPS18, VPS25, VPS26A, VPS26C, VPS28,
VPS29, VPS33A, VPS33B, VPS35L, VPS37B, VPS37C, VPS45, VPS4A, VPS4B, VPS50, VPS72, VPS9D1, VRK2, VRTN, VSNL1, VTA1, VTI1A, VTI1B, VTRNA1-1, VTRNA1-3, VTRNA2-1, VWCE, WARS1, WARS2, WASF2,
WASH2P, WASHC5, WASL, WBP1, WBP1L, WBP2, WBP4, WDFY2, WDHD1, WDPCP, WDR1, WDR11, WDR19, WDR20, WDR24, WDR25, WDR3, WDR31, WDR33, WDR35, WDR36, WDR4, WDR48, WDR54, WDR55,
WDR5B, WDR6, WDR62, WDR7, WDR73, WDR74, WDR75, WDR81, WDR82, WDR83OS, WDR89, WDR90, WDR97, WEE1, WIPF2, WNK1, WNT2B, WRAP53, WSB2, WSCD2, WT1, WT1-AS, WTAP, WWC1, WWC2,
WWC2-AS2, WWP2, WWTR1-AS1, XKR4, XKR6, XKR7, XKR8, XPC, XPNPEP3, XPO1, XRCC2, XRCC4, XRCC5, XRCC6, XRN1, XRN2, XTBD1, XXYLT1, YAP1, YARS1, YARS2, YBX1, YBX3, YDJC, YEATS2,
YEATS4, YIF1A, YIPF2, YIPF3, YJU2, YME1L1, YPEL1, YPEL3, YPEL4, YTHDC1, YTHDC2, YTHDF2, YTHDF3, YWHAE, YWHAG, YWHAH, YWHAH-AS1, YWHAQ, YWHAZ, YY1, ZACN, ZBBX, ZBED10P, ZBED11, ZBED3,
ZBED5, ZBED6, ZBTB1, ZBTB10, ZBTB11, ZBTB14, ZBTB20, ZBTB21, ZBTB25, ZBTB3, ZBTB35, ZBTB37, ZBTB4, ZBTB40, ZBTB41, ZBTB42, ZBTB45, ZBTB5, ZBTB6, ZBTB7B, ZC3H10, ZC3H11A, ZC3H15, ZC3H3, ZC3H4,
ZC3H6, ZC3HC1, ZCCHC2, ZCCHC3, ZCCHC4, ZCCHC7, ZCCHC8, ZCCHC9, ZCRB1, ZCWPW1, ZDHHC12, ZDHHC16, ZDHHC17, ZDHHC22, ZDHHC24, ZDHHC4, ZDHHC5, ZDHHC6, ZDHHC7, ZER1, ZFAND2B, ZFAND5, ZFAND6, ZFC3H1, ZFHX4,
ZFP1, ZFP36L2, ZFP42, ZFR, ZFYVE19, ZFYVE27, ZGPAT, ZGRF1, ZIC2, ZIC5, ZKSCAN1, ZKSCAN2, ZKSCAN5, ZKSCAN8, ZMIZ1, ZMPSTE24, ZMYM5, ZMYND12, ZMYND8, ZNF10, ZNF101, ZNF121, ZNF136, ZNF138, ZNF140,
ZNF143, ZNF146, ZNF154, ZNF165, ZNF182, ZNF184, ZNF189, ZNF195, ZNF197, ZNF200, ZNF202, ZNF207, ZNF212, ZNF213, ZNF219, ZNF24, ZNF25, ZNF250, ZNF252P, ZNF252P-AS1, ZNF253, ZNF263, ZNF268, ZNF271P, ZNF274,
ZNF276, ZNF277, ZNF281, ZNF282, ZNF292, ZNF296, ZNF3, ZNF300, ZNF319, ZNF321P, ZNF331, ZNF335, ZNF337, ZNF34, ZNF346, ZNF367, ZNF384, ZNF391, ZNF394, ZNF397, ZNF398, ZNF408, ZNF410, ZNF414, ZNF417,
ZNF418, ZNF425, ZNF426, ZNF436, ZNF438, ZNF446, ZNF460, ZNF461, ZNF462, ZNF48, ZNF483, ZNF490, ZNF501, ZNF513, ZNF518A, ZNF524, ZNF527, ZNF532, ZNF543, ZNF547, ZNF548, ZNF555, ZNF561, ZNF565, ZNF57,
ZNF571, ZNF574, ZNF576, ZNF577, ZNF579, ZNF580, ZNF587, ZNF589, ZNF592, ZNF593, ZNF594, ZNF598, ZNF606, ZNF611, ZNF613, ZNF614, ZNF616, ZNF621, ZNF623, ZNF638, ZNF639, ZNF644, ZNF646, ZNF653, ZNF664,
ZNF664-RFLNA, ZNF668, ZNF669, ZNF670, ZNF670-ZNF695, ZNF672, ZNF678, ZNF684, ZNF687, ZNF692, ZNF706, ZNF710, ZNF711, ZNF714, ZNF721, ZNF747, ZNF75A, ZNF76, ZNF764, ZNF765, ZNF767P, ZNF770, ZNF771, ZNF775, ZNF786,
ZNF791, ZNF8, ZNF805, ZNF808, ZNF814, ZNF815P, ZNF826P, ZNF827, ZNF837, ZNF839, ZNF850, ZNF875, ZNF876P, ZNF878, ZNF92, ZNF93, ZNHIT1, ZNHIT2, ZNHIT3, ZNRD2, ZNRF2, ZPBP, ZRANB2, ZRANB3, ZSCAN12,
ZSCAN16, ZSCAN21, ZSCAN22, ZSCAN23, ZSCAN25, ZSCAN26, ZSCAN30, ZSCAN31, ZSCAN9, ZSWIM4, ZSWIM7, ZSWIM8, ZW10, ZWILCH, ZYX, ZZEF1, ZZZ3

Gene list: ATF2_H1-hESC_hg19_2
